Organism: Bos taurus
Source: Gene Ontology annotations
Aspect: biological process
Evidence codes: IBA biological aspect of ancestor; IDA direct assay; IEA electronic annotation; ISS sequence or structural similarity

Genes annotated directly (7):
- MT3 (metallothionein 3): involved in, ISS; IEA
- MB (myoglobin): involved in, ISS; IBA; IEA
- F1MNQ4: involved in, IBA
- PRDX2 (peroxiredoxin 2): involved in, IBA; IEA
- PRDX1 (peroxiredoxin 1): involved in, IBA
- CCS (copper chaperone for superoxide dismutase): involved in, IBA
- SOD1 (superoxide dismutase 1): involved in, IDA PMID:518876; IEA; ISS; IBA

Genes annotated directly: involved in, IEA (6):
- APOA4 (apolipoprotein A4)
- CYGB (cytoglobin)
- NQO1 (NAD(P)H quinone dehydrogenase 1)
- PARK7 (Parkinsonism associated deglycase)
- SOD2 (superoxide dismutase 2)
- SOD3 (superoxide dismutase 3)

GO term: removal of superoxide radicals
Any process, acting at the cellular level, involved in removing superoxide radicals (O2-) from a cell or organism, e.g. by conversion to dioxygen (O2) and hydrogen peroxide (H2O2).
Identifier: GO:0019430
Synonyms: cellular detoxification of superoxide radicals; removal of O2-; removal of oxygen free radicals
Parent terms: is a superoxide metabolic process; is a cellular oxidant detoxification; part of cellular response to superoxide
